Organism: Homo sapiens
Source: miEAA, miRWalk GO mature

microRNAs (19):
- hsa-miR-375-3p
- hsa-miR-1-3p
- hsa-miR-30c-5p
- hsa-miR-26a-5p
- hsa-miR-136-5p
- hsa-miR-139-3p
- hsa-miR-296-5p
- hsa-miR-192-5p
- hsa-miR-30a-5p
- hsa-miR-451a
- hsa-miR-33a-5p
- hsa-miR-34a-5p
- hsa-miR-615-3p
- hsa-miR-155-5p
- hsa-let-7b-5p
- hsa-miR-17-5p
- hsa-miR-212-3p
- hsa-miR-215-5p
- hsa-miR-324-3p

microRNA set: GO0046581 intercellular canaliculus
